mRNA metabolic process (GO:0016071)
Caenorhabditis elegans, WormEnrichr library Coexpression Predicted GO Biological Process 2018

Set type: genes predicted for the term from their co-expression with genes already linked to it

Genes (131):
- dog-1 (Helicase ATP-binding domain-containing protein)
- mdt-17 (Mediator of RNA polymerase II transcription subunit 17)
- lin-13 (Zinc finger protein lin-13)
- npp-15 (Nuclear pore complex protein 15)
- sur-2 (Mediator of RNA polymerase II transcription subunit 23)
- atl-1 (Serine/threonine-protein kinase ATR;non-specific serine/threonine protein kinase)
- srgp-1 (Rho-GAP domain-containing protein)
- smc-4 (Structural maintenance of chromosomes protein 4)
- snrp-200 (U5 small nuclear ribonucleoprotein 200 kDa helicase)
- tbck-1 (TBC domain-containing protein kinase-like protein)
- capg-1 (Condensin complex subunit capg-1)
- ulp-2 (Ubiquitin-like protease 2;Ubiquitin-like protease family profile domain-containing protein)
- atm-1 (Serine/threonine-protein kinase ATM)
- nop-1 (Pseudocleavage protein nop-1)
- ani-1 (Anillin-like protein 1)
- phf-10 (PHD finger protein 10;PHD-type domain-containing protein)
- eel-1 (HECT-type E3 ubiquitin transferase)
- zyg-9 (Zygote defective protein 9)
- him-6 (RecQ-like DNA helicase blm-1)
- sep-1 (Separin homolog sep-1)
- nos-1 (Nanos-type domain-containing protein)
- rict-1 (RICTOR_N domain-containing protein;Rapamycin-insensitive companion of mTOR domain-containing protein)
- pig-1 (Maternal embryonic leucine zipper kinase)
- scc-1 (Sister chromatid cohesion protein 1)
- par-4 (Serine/threonine-protein kinase par-4)
- apr-1 (Adenomatous polyposis coli protein;Adenomatous polyposis coli protein-related protein 1)
- npp-6 (NUP160 middle TPR domain-containing protein)
- par-3 (PDZ domain-containing protein;Partitioning defective protein 3)
- mut-7 (Exonuclease mut-7)
- scc-2 (Nipped-B-like protein scc-2)
- hcp-4 (HoloCentric chromosome binding Protein)
- taf-2 (Transcription initiation factor TFIID subunit 2)
- aap-1 (SH2 domain-containing protein)
- imb-3 (Importin N-terminal domain-containing protein)
- hrde-1 (Argonaute protein hrde-1)
- kin-4 (non-specific serine/threonine protein kinase)
- him-17 (High Incidence of Males (increased X chromosome loss))
- nmy-2 (Myosin-11)
- athp-2 (Bromodomain adjacent to zinc finger domain protein 1A)
- clk-2 (Telomere length regulation protein clk-2)
- spr-5 (Lysine-specific histone demethylase 1)
- zen-4 (Kinesin-like protein)
- apc-1 (Anaphase-promoting complex subunit 1)
- pold-1 (DNA polymerase delta catalytic subunit)
- set-9 (Histone-lysine N-methyltransferase set-9)
- zwl-1 (Protein zwilch homolog)
- npp-10 (Nuclear pore complex protein Nup98)
- hsr-9 (Protein hsr-9)
- sin-3 (Paired amphipathic helix protein sin-3)
- htp-3 (HORMA domain-containing protein)
- aspm-1 (Calponin-homology (CH) domain-containing protein)
- spd-1 (Protein regulator of cytokinesis 1)
- npp-9 (Nuclear Pore complex Protein)
- met-2 (Histone-lysine N-methyltransferase met-2)
- let-711 (CCR4-NOT transcription complex subunit let-711)
- plk-1 (Serine/threonine-protein kinase plk-1)
- apc-17 (Anaphase-promoting complex subunit 1)
- unc-71 (Disintegrin and metalloproteinase domain-containing protein unc-71)
- cye-1 (G1/S-specific cyclin-E)
- ect-2 (Protein ECT2)
- ints-2 (INTegrator complex Subunit homolog)
- dcr-1 (Death-promoting deoxyribonuclease)
- ubr-5 (E3 ubiquitin-protein ligase UBR5)
- emb-5 (Suppressor of Ty 6 homolog)
- F26F2.7 (Protein TAPT1 homolog)
- tbcd-1 (Tubulin-specific chaperone D)
- xpo-1 (Exportin-1 C-terminal domain-containing protein;Importin N-terminal domain-containing protein)
- glp-1 (glp-1/Notch intracellular domain)
- msh-6 (DNA mismatch repair protein)
- rod-1 (Kinetochore-associated protein rod-1)
- npp-3 (Nuclear Pore complex Protein)
- K12D12.5 (RNase H domain-containing protein)
- npp-21 (TPR_MLP1_2 domain-containing protein)
- wrn-1 (ATP-dependent helicase wrn-1)
- spd-5 (Spindle-defective protein 5)
- xpf-1 (DNA repair endonuclease XPF)
- npp-14 (Nuclear pore complex protein 14)
- dna-2 (DNA replication ATP-dependent helicase/nuclease DNA2)
- trr-1 (Transcription-associated protein 1)
- T16G12.6 (Exportin-T)
- rme-2 (EGF-like domain-containing protein)
- rrf-3 (RNA-directed RNA polymerase)
- gla-3 (C3H1-type domain-containing protein)
- rga-3 (Rho-GAP domain-containing protein)
- taf-6.2 (TAF6 C-terminal HEAT repeat domain-containing protein)
- rha-1 (ATP-dependent RNA helicase A;RNA helicase)
- F25G6.9 (Signal recognition particle 14 kDa protein)
- ints-1 (Integrator complex subunit 1 RPB2-binding domain-containing protein)
- gld-3 (Defective in germ line development protein 3)
- tim-1 (Protein timeless homolog)
- cyk-4 (Rac GTPase-activating protein 1)
- lex-1 (Tat-binding homolog 7)
- cdk-2 (Cyclin-dependent kinase 2;cyclin-dependent kinase)
- hmp-2 (Armadillo/beta-catenin-like repeat protein;Beta-catenin-like protein hmp-2)
- Y57A10A.31 (RING-type domain-containing protein)
- hira-1 (Protein HIRA;Protein HIRA-like C-terminal domain-containing protein)
- polq-1 (DNA polymerase theta)
- npp-7 (RanBP2-type domain-containing protein)
- smgl-2 (ATP-dependent RNA helicase DHX34)
- mre-11 (Double-strand break repair protein mre-11)
- spd-2 (Spindle-defective protein 2)
- orc-1 (Origin recognition complex subunit 1)
- efa-6 (Exchange factor for Arf-6)
- mel-28 (Protein mel-28)
- gex-3 (Membrane-associated protein gex-3)
- sftb-1 (Splicing factor 3B subunit 1 domain-containing protein)
- prp-8 (Pre-mRNA-splicing factor 8 homolog)
- gcn-2 (Eukaryotic translation initiation factor 2-alpha kinase gcn-2)
- gon-4 (GON-4-like protein)
- ama-1 (DNA-directed RNA polymerase II subunit RPB1)
- icp-1 (Inner centromere protein ARK-binding domain-containing protein)
- cku-70 (Ku domain-containing protein)
- pole-1 (DNA polymerase epsilon catalytic subunit)
- fcd-2 (FANCD2)
- isw-1 (Chromatin-remodeling complex ATPase chain isw-1)
- mcd-1 (Modifier of cell death)
- glo-2 (Biogenesis of lysosome-related organelles complex 1 subunit 6;Biogenesis of lysosome-related organelles complex 1 subunit 7)
- scc-3 (Cohesin subunit scc-3)
- klp-19 (Kinesin-like protein klp-19)
- npp-8 (Nucleoporin Nup133/Nup155-like C-terminal domain-containing protein;Nucleoporin Nup133/Nup155-like N-terminal domain-containing protein;Nucleoporin_N domain-containing protein)
- top-2 (DNA topoisomerase 2 top-2)
- wee-1.3 (Membrane-associated tyrosine- and threonine-specific cdc2-inhibitory kinase wee-1.3)
- him-1 (Structural maintenance of chromosomes protein 1)
- imb-2 (Importin N-terminal domain-containing protein)
- lin-36 (Protein lin-36)
- rsa-2 (Regulator of spindle assembly protein 2)
- rcor-1 (REST corepressor rcor-1)
- bmk-1 (Kinesin-like protein)
- hcp-1 (HoloCentric chromosome binding Protein)
- ced-3 (Cell death protein 3 subunit p17)
- mes-4 (Histone-lysine N-methyltransferase mes-4)
